# Myelofibrosis idiopathic

Organism: Homo sapiens
Source: miEAA, MNDR precursor

microRNAs (52):
hsa-mir-99a, hsa-mir-199a-1, hsa-mir-330, hsa-mir-29b-1, hsa-mir-145, hsa-mir-134, hsa-mir-144, hsa-mir-370, hsa-mir-155, hsa-mir-34b, hsa-mir-183, hsa-mir-135b, hsa-mir-187, hsa-mir-105-1, hsa-mir-150, hsa-mir-222, hsa-mir-9-1, hsa-mir-10a, hsa-mir-200b, hsa-mir-126, hsa-mir-28, hsa-mir-135a-1, hsa-mir-149, hsa-mir-98, hsa-mir-23b,
hsa-mir-154, hsa-mir-27a, hsa-mir-138-1, hsa-mir-326, hsa-mir-200a, hsa-mir-338, hsa-mir-342, hsa-mir-130a, hsa-mir-106a, hsa-mir-182, hsa-mir-139, hsa-mir-376c, hsa-mir-146a, hsa-mir-19a, hsa-mir-31, hsa-mir-34a, hsa-mir-339, hsa-mir-185, hsa-mir-17, hsa-mir-100, hsa-mir-133b, hsa-mir-218-1, hsa-mir-214, hsa-mir-95, hsa-mir-223,
hsa-mir-29a, hsa-mir-224
